# PD212980

Organism: Homo sapiens
Source: Probes & Drugs

Targets (5):
- ALOX12 (arachidonate 12-lipoxygenase, 12S type): biochemical pActivity 4.4
- FTL (ferritin light chain): biochemical pActivity 4.5
- HPGD (15-hydroxyprostaglandin dehydrogenase): biochemical pActivity 4.5
- HSP-16.2: biochemical pActivity 4.33
- SKN-1: biochemical pActivity 4.9
